# CD8a+ dendritic cell, Bone marrow

Organism: Mus musculus
Source: CellMarker 2.0
Tissue: Bone marrow
Condition: normal

Marker genes (2):
- Acvrl1 (activin A receptor, type II-like 1): experiment (PMID 27421479)
- Cd8a (CD8 subunit alpha): experiment (PMID 27421479)

Cell Ontology: CL:0002059
Papers: Cutting Edge: ACVRL1 Signaling Augments CD8alpha+ Dendritic Cell Development. Journal of immunology (Baltimore, Md. : 1950) 2016 (PMID 27421479)
